long-chain fatty-acyl-CoA biosynthetic process (GO:0035338)
Rattus norvegicus, miEAA, GO Annotations indirect mature

microRNAs (1):
- rno-miR-34a-5p
